GO term: calcium:monoatomic cation antiporter activity
Species: Gallus gallus
Database: Gene Ontology annotations
Description: Enables the transfer of a solute or solutes from one side of a membrane to the other according to the reaction: Ca2+(in) + cation(out) = Ca2+(out) + cation(in).
Identifier: GO:0015368
Parent terms: is a calcium ion transmembrane transporter activity; is a metal cation:monoatomic cation antiporter activity
Child terms with annotated genes: calcium:sodium antiporter activity (10); calcium:proton antiporter activity (3); calcium:manganese antiporter activity (1)
Aspect: molecular function
Evidence codes: IEA electronic annotation

Genes annotated directly (2):
- COX16 (COX16, cytochrome c oxidase assembly homolog): enables, IEA
- SLC30A1 (solute carrier family 30 member 1): enables, IEA

Further genes annotated to more specific terms (13):
- SLC24A3 (solute carrier family 24 member 3)
- SLC8B1 (solute carrier family 8 member B1)
- SLC30A10 (solute carrier family 30 member 10)
- A0A8V0X7R9
- GHITM (growth hormone inducible transmembrane protein)
- LOC100859230 (putative cation exchanger C521.04c-like)
- LETM1 (leucine zipper and EF-hand containing transmembrane protein 1)
- SLC8A1 (solute carrier family 8 member A1)
- SLC8A2 (solute carrier family 8 member A2)
- SLC24A1 (solute carrier family 24 member 1)
- SLC24A5 (solute carrier family 24 member 5)
- SLC24A2 (solute carrier family 24 member 2)
- SLC24A4 (solute carrier family 24 member 4)
